Vaccinia virus Ankara TNF receptor domain/CrmC
Homo sapiens, Enrichr library Virus-Host PPI P-HIPSTer 2020

Set type: human proteins that interact, or are predicted to interact, with a virus or viral protein
Resource: http://phipster.org/

Genes (40):
AP2A1, ARHGEF4, ATM, B2M, BTLA, CD40LG, CD8A, CTNNB1, FASLG, GRB2, LILRB1, LILRB2, LTA, NFASC, NPM1, SFN, SRC, STAT1, STAT3, TBP, TERF1, TERF2, TNF, TNFRSF10C, TNFRSF11A,
TNFRSF1A, TNFRSF1B, TNFSF10, TNFSF11, TNFSF14, TNFSF15, TRA, TTN, VCAM1, YWHAB, YWHAE, YWHAG, YWHAH, YWHAQ, YWHAZ
